# [pyruvate dehydrogenase (acetyl-transferring)]-phosphatase activity

Organism: Candida albicans SC5314
Source: Gene Ontology annotations
Aspect: molecular function
Evidence codes: IBA biological aspect of ancestor

Catalysis of the reaction: O-phospho-L-seryl-[pyruvate dehydrogenase E1 alpha subunit] + H2O = L-seryl-[pyruvate dehydrogenase E1 alpha subunit] + phosphate.

Genes annotated directly (1):
- PTC5 (type 2C protein phosphatase): enables, IBA

Identifier: GO:0004741
Synonyms: [pyruvate dehydrogenase (lipoamide)] phosphatase activity; [pyruvate dehydrogenase (lipoamide)] phosphatase, intrinsic catalyst activity; pyruvate dehydrogenase (lipoamide) phosphatase activity
Parent terms: is a protein serine/threonine phosphatase activity
